attf-5 (AT hook Transcription Factor family)
Caenorhabditis elegans, TFLink, small- and large-scale evidence

Targets (106):
- aka-1 (FYVE-type domain-containing protein)
- algn-6 (putative dolichyl pyrophosphate Man9GlcNAc2 alpha-1,3-glucosyltransferase)
- apb-1 (AP complex subunit beta)
- asb-2 (ATP synthase F(0) complex subunit B2, mitochondrial)
- atx-2 (Ataxin-2 homolog;Sm domain-containing protein)
- bath-42 (BTB and MATH domain-containing protein 42)
- bet-2 (Bromo domain-containing protein)
- cct-7 (T-complex protein 1 subunit eta)
- cdc-48.1 (Transitional endoplasmic reticulum ATPase homolog 1)
- cdk-7 (Cyclin-dependent kinase 7)
- chmp-7 (CHMP7 winged helix domain-containing protein)
- cids-2 (CID domain-containing protein)
- cJTB-like
- cnk-1 (Connector enhancer of kinase suppressor of ras)
- cogc-2 (Conserved oligomeric Golgi complex subunit 2)
- col-38 (Cuticle collagen 38)
- cox-6B (Cytochrome oxidase c subunit VIb)
- cpsf-1 (Cleavage/polyadenylation specificity factor A subunit C-terminal domain-containing protein;putative cleavage and polyadenylation specificity factor subunit 1)
- ctf-4 (WDHD1/CFT4 second beta-propeller domain-containing protein)
- dad-1 (Dolichyl-diphosphooligosaccharide--protein glycosyltransferase subunit dad-1)
- dagl-2 (sn-1-specific diacylglycerol lipase)
- ddp-1 (Mitochondrial import inner membrane translocase subunit Tim8)
- dld-1 (Dihydrolipoyl dehydrogenase, mitochondrial)
- drr-2 (RRM domain-containing protein)
- ears-2 (Nondiscriminating glutamyl-tRNA synthetase EARS2, mitochondrial)
- eef-1G (putative elongation factor 1-gamma)
- eel-1 (HECT-type E3 ubiquitin transferase)
- eif-3.B (Eukaryotic translation initiation factor 3 subunit B)
- epg-4 (Ectopic P granules protein 4)
- exos-8 (Ribosomal RNA-processing protein 43)
- fbxb-85 (F-box domain-containing protein)
- ftt-2 (14-3-3 domain-containing protein;14-3-3-like protein 2)
- gpap-1 (Putative inositol monophosphatase 3)
- hex-3 (beta-N-acetylhexosaminidase)
- iff-2 (Eukaryotic translation initiation factor 5A-2)
- imb-1 (Importin N-terminal domain-containing protein)
- ints-4 (Integrator complex subunit 4/Protein SIEL C-terminal Ig-like domain-containing protein)
- jhdm-1 (JmjC domain-containing histone demethylation protein 1)
- jtr-1 (Protein JTB)
- kbp-4 (KNL (kinetochore null) Binding Protein)
- klp-18 (Kinesin motor domain-containing protein)
- knl-3 (Kinetochore NuLl)
- lin-35 (Retinoblastoma-like protein homolog lin-35)
- lin-38 (C2H2-type domain-containing protein)
- lin-46 (MoeA N-terminal and linker domain-containing protein)
- maa-1 (ACB domain-containing protein)
- mdt-19 (Mediator of RNA polymerase II transcription subunit 19)
- mec-6 (Mechanosensory abnormality protein 6)
- mek-5 (mitogen-activated protein kinase kinase)
- mog-4 (putative pre-mRNA-splicing factor ATP-dependent RNA helicase mog-4)
- mrpl-37 (Large ribosomal subunit protein mL37)
- mrps-28 (Mitochondrial Ribosomal Protein, Small)
- mtcu-2 (Protein MTO1 homolog, mitochondrial)
- nbet-1 (BET1 homolog)
- npp-3 (Nuclear Pore complex Protein)
- npp-8 (Nucleoporin Nup133/Nup155-like C-terminal domain-containing protein;Nucleoporin Nup133/Nup155-like N-terminal domain-containing protein;Nucleoporin_N domain-containing protein)
- nurf-1 (Bromo domain-containing protein;Bromodomain-containing protein;DDT domain-containing protein;Nucleosome-remodeling factor subunit NURF301;Nucleosome-remodeling factor subunit NURF301-like)
- par-2 (RING-type domain-containing protein)
- pck-2 (Phosphoenolpyruvate carboxykinase)
- pde-6 (Phosphodiesterase;putative 3',5'-cyclic phosphodiesterase pde-6)
- pdi-6 (Protein disulfide-isomerase A6 homolog)
- phip-1 (Sex-regulated protein janus-B)
- pph-4.1 (Serine/threonine-protein phosphatase 4 catalytic subunit 1)
- ppm-1.G (Protein phosphatase ppm-1.G)
- prp-8 (Pre-mRNA-splicing factor 8 homolog)
- rab-18 (Ras-related protein Rab-18)
- rae-1 (mRNA export factor rae-1)
- rib-2 (Exostosin-like-3 homolog)
- rpa-2 (Replication protein A C-terminal domain-containing protein)
- rpb-11 (putative DNA-directed RNA polymerase II subunit RPB11)
- rpl-15 (Large ribosomal subunit protein eL15)
- rpl-23 (Large ribosomal subunit protein uL14)
- rpl-3 (Large ribosomal subunit protein uL3)
- rpl-35 (Large ribosomal subunit protein uL29)
- rpl-5 (Large ribosomal subunit protein uL18)
- rps-24 (Small ribosomal subunit protein eS24)
- rps-28 (Small ribosomal subunit protein eS28)
- rsl-24D1 (putative ribosome biogenesis protein RLP24)
- rsp-1 (putative splicing factor, arginine/serine-rich 1)
- rsp-2 (putative splicing factor, arginine/serine-rich 2)
- rsr-1 (PWI domain-containing protein)
- scc-2 (Nipped-B-like protein scc-2)
- sdha-1 (Succinate dehydrogenase)
- set-16 (PHD-type domain-containing protein)
- set-26 (Histone-lysine N-methyltransferase set-26)
- slrp-1 (RRM domain-containing protein)
- spe-48 (UBA domain-containing protein)
- sri-5 (Serpentine Receptor, class H;Serpentine Receptor, class T)
- sucl-1 (Succinate--CoA ligase)
- swp-1 (Protein SWAP;SURP motif domain-containing protein;Suppressor of white apricot N-terminal domain-containing protein)
- sym-4 (WD repeat-containing protein 44)
- taf-12 (Transcription initiation factor TFIID subunit 12)
- tasp-1 (TASPase homolog)
- tbb-1 (Tubulin beta chain)
- tbc-14 (TBC1 domain family member 15)
- tmed-10 (GOLD domain-containing protein)
- top-2 (DNA topoisomerase 2 top-2)
- tre-1 (Trehalase)
- tsp-21 (Tetraspanin-21)
- ttc-7 (TPR_REGION domain-containing protein;Tetratricopeptide repeat protein 7 N-terminal domain-containing protein)
- twk-5 (Potassium channel domain-containing protein)
- ubc-6 (UBC core domain-containing protein)
- ubh-4 (Ubiquitin carboxyl-terminal hydrolase ubh-4)
- unc-85 (putative histone chaperone asf-1)
- vps-51 (Vacuolar protein sorting-associated protein 51 homolog)
- wve-1 (WH2 domain-containing protein;Wiskott-Aldrich syndrome protein family member)
